# mitochondrial DNA replication

Organism: Aspergillus nidulans FGSC A4
Source: Gene Ontology annotations
Aspect: biological process
Evidence codes: IBA biological aspect of ancestor; IEA electronic annotation

The process in which new strands of DNA are synthesized in the mitochondrion.

Genes annotated directly (1):
- ANIA_00040 (DNA-directed DNA polymerase gamma MIP1): involved in, IBA; IEA

Genes annotated directly: involved in, IBA (5):
- ANIA_05188 (RNA-DNA hybrid ribonuclease)
- ANIA_03980 (ribonuclease H family protein)
- ANIA_07094 (ribonuclease H family protein)
- ANIA_07977 (uncharacterized protein)
- ANIA_10625 (ribonuclease H family protein)

Identifier: GO:0006264
Synonyms: mtDNA replication; replication of mitochondrial DNA
Parent terms: is a DNA-templated DNA replication; is a mitochondrial DNA metabolic process
